germline stem cell
Drosophila melanogaster, FlyBase phenotype annotations (phenotypic class, or the anatomical structure affected)

Stem cell that is the precursor of gametes.

Identifier: FBbt:00004861
Synonyms: GSC
Parent terms: is a germline cell; is a stem cell
Child terms with annotated genes: female germline stem cell (85); male germline stem cell (51); stem cell fusome (3)

Genes whose perturbation gives this phenotype (14):
- msi (musashi): msi<1> (somatic clone) PMID:16717192
- bam (bag of marbles): bam<hs.Tag:HA> PMID:19470484
- btz (barentsz): btz<1> (embryonic stage, maternal effect) PMID:9012526; btz<1> (adult stage, maternal effect) PMID:9012526
- Rab11 (Rab11): Rab11<d04643> (germline clone) PMID:18355804; Rab11<e03152> (germline clone) PMID:18355804; Rab11<ETo3> (germline clone) PMID:18355804
- sdt (stardust): sdt<Δ3-GFP> (embryonic stage 10) PMID:28400441; sdt<Δ3> (embryonic stage 10) PMID:28400441
- Dcr-1 (Dicer-1): Dcr-1<Q1147X> (germline clone) PMID:15944714; Dcr-1<Q1948X> (germline clone) PMID:15944714
- fs(1)Yb (female sterile (1) Yb): fs(1)Yb<1> PMID:11463375; fs(1)Yb<M104-3> PMID:11463375
- Lis-1 (Lissencephaly-1): Lis-1<D> (germline clone) PMID:21041636; Lis-1<G10.14> (germline clone) PMID:21041636
- egg (eggless): egg<1473> (germline clone, oogenesis, progressive) PMID:24485852; egg<2138> (germline clone, oogenesis, progressive) PMID:24485852
- bgcn (benign gonial cell neoplasm): bgcn<QS2> PMID:1783295; bgcn<QS2> PMID:16616121
- neur (neuralized): neur<11> (embryonic stage 10) PMID:28400441; neur<11> (somatic clone) PMID:16616121; neur<1> (somatic clone) PMID:16616121
- pum (pumilio): pum<06897> (pupal stage) PMID:10471709
- hts (hu li tai shao): hts<1> (germline clone) PMID:21041636
- RanBPM (Ran-binding protein M): RanBPM<ΔN> PMID:18762575; RanBPM<Δ> PMID:18762575

Further genes annotated to more specific terms (112):
- Adar (Adenosine deaminase acting on RNA)
- AdipoR (Adiponectin receptor)
- AGO1 (Argonaute-1)
- ALiX (ALG-2 interacting protein X)
- alphaTub67C (alpha-Tubulin at 67C)
- Apc (APC-like)
- Apc2 (Adenomatous polyposis coli 2)
- arm (armadillo)
- asl (asterless)
- baf (barrier to autointegration factor)
- ball (ballchen)
- brat (brain tumor)
- CadN (Cadherin-N)
- Caf1-55 (Chromatin assembly factor 1, p55 subunit)
- Cep97 (Centrosomal protein 97kDa)
- CG10096 (uncharacterized protein)
- CG14545 (uncharacterized protein)
- CG17202 (uncharacterized protein)
- CG44249 (uncharacterized protein)
- chb (chromosome bows)
- clu (clueless)
- cnn (centrosomin)
- Cp110 (Centriolar coiled coil protein 110kDa)
- CSN4 (COP9 signalosome subunit 4)
- CSN5 (COP9 signalosome subunit 5)
- CycB (Cyclin B)
- Dad (Daughters against dpp)
- dally (division abnormally delayed)
- Delta (delta)
- Diap1 (Death-associated inhibitor of apoptosis 1)
- dind (diamond)
- dom (domino)
- dpp (decapentaplegic)
- eff (effete)
- eIF4A (eukaryotic translation initiation factor 4A)
- enok (enoki mushroom)
- Exd2 (Exonuclease 3'-5' domain-containing 2)
- fng (fringe)
- fzy (fizzy)
- gbb (glass bottom boat)
- gish (gilgamesh)
- hid (head involution defective)
- His2Av (Histone H2A variant)
- hop (hopscotch)
- InR (Insulin-like receptor)
- Iswi (Imitation SWI)
- jus (julius seizure)
- Kdm5 (Lysine demethylase 5)
- Klp10A (Kinesin-like protein at 10A)
- l(1)16Ff (lethal (1) 16Ff)
- l(2)gd1 (lethal (2) giant discs 1)
- lili (lilipod)
- lin-28 (lin-28)
- loqs (loquacious)
- Mad (Mothers against dpp)
- magu (magu)
- Med (Medea)
- Mgtor (Megator)
- mir-278 (mir-278 stem loop)
- mir-ban (bantam)
- mth (methuselah)
- Myt1 (Myt1)
- N (Notch)
- nanos (nanos)
- Nedd8 (Nedd8 ubiquitin like modifier)
- Nhe2 (Na[+]/H[+] hydrogen exchanger 2)
- Nop60B (Nucleolar protein at 60B)
- OdsH (Ods-site homeobox)
- Ote (Otefin)
- p115 (p115)
- p53 (p53)
- Parg (Poly(ADP-ribose) glycohydrolase)
- Pc (Polycomb)
- Pcyt1 (Phosphocholine cytidylyltransferase 1)
- pelo (pelota)
- Phf7 (PHD finger protein 7)
- pie (pineapple eye)
- pigs (pickled eggs)
- piwi (P-element induced wimpy testis)
- put (punt)
- Pvf1 (PDGF- and VEGF-related factor 1)
- Rexo5 (RNA exonuclease 5)
- RpS2 (Ribosomal protein S2)
- Rtel1 (Regulator of telomere elongation helicase 1)
- Sas-4 (Spindle assembly abnormal 4)
- sax (saxophone)
- scny (scrawny)
- scu (scully)
- Sfmbt (Scm-related gene containing four mbt domains)
- shg (shotgun)
- shn (schnurri)
- shrb (shrub)
- shv (shriveled)
- slmb (supernumerary limbs)
- SMC2 (Structural maintenance of chromosomes 2)
- Socs36E (Suppressor of cytokine signaling at 36E)
- Stat92E (Signal-transducer and activator of transcription protein at 92E)
- stet (stem cell tumor)
- Strip (Striatin interacting protein)
- stwl (stonewall)
- Su(var)2-1 (Suppressor of variegation 2-1)
- Su(var)3-3 (Suppressor of variegation 3-3)
- Sxl (Sex lethal)
- Tctp (Translationally controlled tumor protein)
- Tie (Tie-like receptor tyrosine kinase)
- tj (traffic jam)
- tkv (thickveins)
- twin (twin)
- udd (under-developed)
- vas (vasa)
- wcd (wicked)
- zpg (zero population growth)
